Organism: Danio rerio
Source: FishEnrichr library GO Biological Process GeneRIF Predicted zscore
Set type: genes predicted for the term from their co-expression with genes already linked to it

Genes (105):
mos, ncapd2, lnx2b, smad2, nanog, sox4b, acd, wnt8a, hmmr, dnmt1, cdk2, avd, rangrf, pbx4, cnp, plk1, ssrp1a, eomesa, anln, racgap1, micall2a, dtl, pak4, tbp, cdt1,
cnpy1, psmd10, irag2, ctnnb2, ror2, snai1a, slc16a3b, epb41l5, snw1, micall2b, tmprss4a, hells, mylipa, ocrl, gmnn, cnot8, aurka, bmb, jmjd6, septin9a, ccnb2, nsmaf, atp2b1a, ryk, esco2,
hcfc1a, utp25, gar1, rbpja, cdc25b, sox19b, nucleolin, ccnb1, etv5a, asz1, gdf9, llgl1, ccne1, eif1axb, prmt6, celf1, gdf3, rarab, ranbp9, desi2, twsg1a, smad5, fbxo5, dvl2, elavl2,
ncaph, unga, pi4k2b, ambra1b, arf5, ccm2, qtman, tjp3, caprin2, mid1ip1l, rnpc3, uhrf1, ruvbl1, nolc1, bmp15, trappc11, pias4a, sass6, lmo7b, axin1, cdh1, aurkb, hdac1, chd8, dhfr,
sall4, tnpo2a, buc, pik3c2b, cenpw

Gene set: cell morphogenesis involved in differentiation (GO:0000904)
